# negative regulation of protein serine/threonine kinase activity (GO:0071901)

Organism: Caenorhabditis elegans
Source: WormEnrichr library Coexpression Predicted GO Biological Process 2018
Set type: genes predicted for the term from their co-expression with genes already linked to it

Genes (168):
itsn-1 trp-2 C32D5.11 mex-1 cgh-1 lit-1 age-1 kin-4 ckk-1 gpa-16 daf-19 cyld-1 tat-3 atf-7 num-1 unc-40 dcap-2 skn-1 arl-13 pygl-1 cdk-12 puf-8 mapk-15 F25G6.9 sur-2
fzr-1 egl-27 glp-1 zyg-8 unc-2 klp-19 daf-5 M04F3.5 K12D12.5 cpg-1 lin-59 zfh-2 xpf-1 jnk-1 dna-2 etr-1 sea-2 chc-1 zfp-1 gex-3 emb-8 lin-41 lin-36 dos-3 F54C9.7
rrf-3 mtm-3 nra-1 lst-4 par-3 osm-3 par-1 T26A8.4 gld-4 ced-5 sqv-5 daf-4 kin-14 unc-49 cls-2 zer-1 gla-3 pms-2 mdt-17 nhl-2 mtm-6 F22G12.4 nud-2 pgap-3 gld-2
clr-1 xpo-1 efa-6 lem-3 K11H12.9 samp-1 acr-6 clk-2 phkb-1 ced-3 ark-1 dagl-2 hrde-1 vab-1 zyg-9 lin-45 wip-1 daz-1 egl-4 npp-7 ani-2 ikke-1 dkf-2 ehs-1 tbc-20
unc-34 gpb-1 mak-1 lin-23 dab-1 rabx-5 npp-9 sac-2 tlk-1 sel-11 vep-1 lgc-31 mrp-7 pcf-11 mdt-15 C01F1.6 sel-5 unc-16 npr-14 pitr-1 aap-1 wrn-1 unc-11 ints-2 daf-2
unc-26 mec-14 ncl-1 rme-2 ZK524.4 clpf-1 ddl-2 cdk-5 pkc-1 ckr-2 sax-7 hipr-1 shpk-1 tbc-8 mef-2 let-765 nos-3 rimb-1 wdr-23 nhr-6 gei-17 nkcc-1 srgp-1 sec-16A.1 dyn-1
tmem-107 mnk-1 farl-11 pde-3 eel-1 lat-1 tol-1 npp-14 max-2 acr-5 olrn-1 gfat-1 gld-1 rin-1 syd-1 pde-2 vps-50 F26F2.7
